Set: regulation of Toll signaling pathway (GO:0008592)
Species: Drosophila melanogaster
Database: FlyEnrichr library GO Biological Process GeneRIF
Set type: genes linked to the term through PubMed papers that mention both

Genes (11):
dl, mir-958, Dif, Mhc, cact, Tl, Drs, ush, Fur1, Tep4, wntD
